Gene set: Activation of kainate receptors upon glutamate binding
Species: Homo sapiens
Database: Harmonizome dataset Reactome Pathways 2024
Link: https://reactome.org/PathwayBrowser/#/R-HSA-451326
Set type: pathway
Association: protein-pathway associations from curated pathways
Measurement: association by literature curation

Genes (30):
CALM1 DLG1 DLG3 DLG4 GNB1 GNB2 GNB3 GNB4 GNB5 GNG10 GNG11 GNG12 GNG13 GNG2 GNG3 GNG4 GNG5 GNG7 GNG8 GNGT1 GNGT2 GRIK1 GRIK2 GRIK3 GRIK4
GRIK5 NCALD PLCB1 PLCB2 PLCB3
